Organism: Schizosaccharomyces pombe
Source: PomBase single-locus phenotype annotations

Genes whose perturbation gives this phenotype (1):
- trm1: trm1-D201A (amino_acid_mutation, Not assayed or wild type, Other) PMID:37805140; trm1delta (deletion, quantitative PCR) PMID:28977649

Phenotype: normal tRNA binding
A molecular function phenotype in which an interaction between a protein and transfer RNA (tRNA) is normal (i.e. indistinguishable from wild type). One of the relevant gene products may be encoded by the mutated gene, or both the RNA and protein may be encoded by genes other than the mutated one.
Identifier: FYPO:0006253
Synonyms: normal protein-transfer RNA interaction; normal protein-tRNA interaction; normal transfer RNA binding
Parent terms: is a normal protein-RNA interaction
